GO term: DNA polymerase binding
Species: Xenopus tropicalis
Database: Gene Ontology annotations
Description: Binding to a DNA polymerase.
Identifier: GO:0070182
Parent terms: is a enzyme binding
Aspect: molecular function
Evidence codes: IBA biological aspect of ancestor

Genes annotated directly: enables, IBA (4):
cdt1, fancd2, fanci, rtel1
